# Allopurinol

Organism: Homo sapiens
Source: Harmonizome dataset CTD Gene-Chemical Interactions
Set type: chemical
Association: gene-chemical associations by manual literature curation
Measurement: association by literature curation

A bicyclic structure comprising a pyrazole ring fused to a hydroxy-substituted pyrimidine ring. (Chemical Entities of Biological Interest Ontology, CHEBI_40279)

Genes (24):
ADIPOQ, ADIPOR2, AGT, CAT, CCL2, CKM, GRIN2A, GSR, HLA-B, HMOX1, IL6, MAPK14, MMP9, MPO, NFAT5, NOS3, PTGS2, SLC22A7, SLC22A8, STAT1, STAT3, TDO2, TNF, XDH

Link: http://ctdbase.org/detail.go?type=chem&acc=D000493
